Organism: Homo sapiens
Source: Harmonizome dataset GO Biological Process Annotations 2015
Set type: biological process

Genes (8):
- TSPO (translocator protein)
- PRKCH (protein kinase C eta)
- GFAP (glial fibrillary acidic protein)
- PRKCI (protein kinase C iota)
- LYN (LYN proto-oncogene, Src family tyrosine kinase)
- PLAG1 (PLAG1 zinc finger)
- ETV5 (ETS variant transcription factor 5)
- LTA (lymphotoxin alpha)

Set: positive regulation of glial cell proliferation
Any process that activates or increases the rate or extent of glial cell proliferation. (Gene Ontology, GO_0060252)
Link: http://amigo.geneontology.org/amigo/term/GO:0060252
